Organism: Mus musculus
Source: Alliance of Genome Resources disease annotations
Evidence codes: IEA electronic annotation

Associated genes (1):
- Ttc7 (tetratricopeptide repeat domain 7): implicated via orthology, IEA based on TTC7A (Hsa)

Disease: multiple intestinal atresia
An intestinal disease characterized by the presence of numerous atresic segments in the small and large intestines that has material basis in homozygous or compound heterozygous mutation in the TTC7A gene on chromosome 2p21.
Identifier: DOID:14671
Synonyms: familial intestinal polyatresia syndrome; FIPA; gastrointestinal defects and immunodeficiency syndrome 1; GIDID1; MINAT; multiple gastrointestinal atresias
Parent terms: is a autosomal recessive disease; is a intestinal atresia; is a Gastrointestinal defects and immunodeficiency syndrome
